Set: metanephric glomerular epithelial cell development
Species: Homo sapiens
Database: Harmonizome dataset GO Biological Process Annotations 2025
Description: The process whose specific outcome is the progression of a metanephric glomerular epithelial cell over time, from its formation to the mature structure. Metanephric glomerular epithelial cells are specialized epithelial cells that form part of the metanephric glomerulus; there are two types, metanephric glomerular parietal epithelial cells and metanephric glomerular visceral epithelial cells. (Gene Ontology, GO_0072313)
Link: http://amigo.geneontology.org/amigo/term/GO:0072313
Set type: biological process
Association: gene-biological process associations from curated gene annotations
Measurement: association by literature curation

Genes (1):
- NPHS2 (NPHS2 stomatin family member, podocin)
